Organism: Mus musculus (genes given as human orthologs)
Source: Harmonizome dataset MPO Gene-Phenotype Associations
Set type: phenotype
Association: gene-phenotype associations from phenotyping studies of knockout mice
Measurement: association by various assays depending on phenotype

Genes (18):
- CEBPD (CCAAT enhancer binding protein delta)
- CRH (corticotropin releasing hormone)
- DLL1 (delta like canonical Notch ligand 1)
- EDN2 (endothelin 2)
- G6PC1 (glucose-6-phosphatase catalytic subunit 1)
- JAK1 (Janus kinase 1)
- LEPR (leptin receptor)
- OIT3 (oncoprotein induced transcript 3)
- PDE6B (phosphodiesterase 6B)
- PITX3 (paired like homeodomain 3)
- PXMP2 (peroxisomal membrane protein 2)
- SLC2A9 (solute carrier family 2 member 9)
- SPART (spartin)
- UMOD (uromodulin)
- UOX (urate oxidase (pseudogene))
- VIM (vimentin)
- WWOX (WW domain containing oxidoreductase)
- XDH (xanthine dehydrogenase)

Set: abnormal blood uric acid level
aberrant concentration in the blood of the final oxidation product of purine catabolism in humans and primates, but which in rodents and most other mammals is normally is further oxidized by uricase to allantoin that is excreted in the urine (Mammalian Phenotype Ontology, MP_0008820)
Link: http://www.informatics.jax.org/searches/Phat.cgi?id=MP:0008820
